# DASOLAMPANEL

Organism: Homo sapiens
Source: Probes & Drugs

Targets (4):
- GRIA4 (glutamate ionotropic receptor AMPA type subunit 4): antagonist; drug target
- GRIA2 (glutamate ionotropic receptor AMPA type subunit 2): antagonist; drug target
- GRIA1 (glutamate ionotropic receptor AMPA type subunit 1): antagonist; drug target
- GRIA3 (glutamate ionotropic receptor AMPA type subunit 3): antagonist; drug target
